Organism: Mus musculus
Source: Alliance of Genome Resources disease annotations
Evidence codes: IEA electronic annotation

Associated genes (13):
- Ar (androgen receptor): implicated via orthology, IEA based on AR (Hsa)
- Gemin2 (gem nuclear organelle associated protein 2): implicated via orthology, IEA based on smi-1 (Cel)
- Dpp6 (dipeptidylpeptidase 6): implicated via orthology, IEA based on DPP6 (Hsa)
- Smn1 (survival motor neuron 1): implicated via orthology, IEA based on SMN1 (Hsa), Smn (Dme), smn-1 (Cel), smn1 (Dre)
- Vapb (vesicle-associated membrane protein, associated protein B and C): implicated via orthology, IEA based on VAPB (Hsa)
- Atp7b (ATPase, copper transporting, beta polypeptide): implicated via orthology, IEA based on CCC2 (Sce)
- Hexb (hexosaminidase B): implicated via orthology, IEA based on HEXB (Hsa)
- Kif5c (kinesin family member 5C): implicated via orthology, IEA based on Khc (Dme)
- Atp7a (ATPase, copper transporting, alpha polypeptide): implicated via orthology, IEA based on CCC2 (Sce)
- Kif5b (kinesin family member 5B): implicated via orthology, IEA based on Khc (Dme)
- Ankrd1 (ankyrin repeat domain 1): implicated via orthology, IEA based on ANKRD1 (Hsa)
- Kif5a (kinesin family member 5A): implicated via orthology, IEA based on Khc (Dme)
- Gars1 (glycyl-tRNA synthetase 1): implicated via orthology, IEA based on GARS1 (Hsa), GRS1 (Sce)

Further genes annotated to more specific terms (41):
App Asah1 Bag3 Bicd1 Bicd2 Bscl2 Chchd10 Chchd2 Coq7 Cryaa Cryab Dctn1 Ddx20 Des Dnajb2 Dync1h1 Emilin1 Fbxo38 Gdnf Hspb1 Hspb2 Hspb3 Hspb8 Ighmbp2 mt-Nd6
Nars1 Plekhg5 Psmb1 Reep1 Rtn2 Sigmar1 Slc5a7 Sord Sptan1 Trpv4 Uba1 Vapa Vps54 Vrk1 Vwa1 Wars1

Disease: spinal muscular atrophy
A motor neuron disease that is a degenerative neuromuscular disease characterized by lower motor neuron degeneration associated with progressive muscle weakness and atrophy.
Identifier: DOID:12377
Synonyms: adult onset spinal muscular atrophy; bulbospinal neuronopathy; distal spinal muscular atrophy; hereditary motor neuronopathies; hereditary motor neuronopathy; myelopathic muscular atrophy
Parent terms: is a motor neuron disease; is a spinal cord disease
Child terms with annotated genes: adult spinal muscular atrophy (1); childhood spinal muscular atrophy (4); Kennedy's disease (4); spinal muscular atrophy with lower extremity predominant (4); spinal muscular atrophy, Jokela type (2); autosomal dominant adult-onset proximal spinal muscular atrophy (2); X-linked distal spinal muscular atrophy 3 (1); autosomal recessive distal hereditary motor neuronopathy (10); autosomal dominant distal hereditary motor neuronopathy (18); neurogenic scapuloperoneal syndrome Kaeser type (1); scapuloperoneal spinal muscular atrophy (1); X-linked spinal muscular atrophy 2 (1)
